Woodhouse-Sakati syndrome
Rattus norvegicus, Alliance of Genome Resources disease annotations

A syndrome characterized by hypogonadism, alopecia, diabetes mellitus, intellectual deficit and extrapyramidal signs with choreoathetoid movements and dystonia that has material basis in homozygous or compound heterozygous mutation in the DCAF17 gene on chromosome 2q31.1.

Identifier: DOID:0112264
Synonyms: diabetes-hypogonadism-deafness-intellectual disability syndrome; diabetes-hypogonadism-hearing loss-intellectual disability syndrome; hypogonadism, alopecia, diabetes mellitus, mental retardation, and extrapyramidal syndrome; hypogonadism, alopecia, diabetes mellitus, mental retardation, deafness, and extrapyramidal syndrome; progressive extrapyramidal disorder with primary hypogonadism, mental retardation, alopecia; progressive extrapyramidal disorder with primary hypogonadism, mental retardation, and alopecia
Parent terms: is a autosomal recessive disease; is a intellectual disability; is a hypogonadism; is a syndrome; is a basal ganglia disease; is a Cardiac Arrhythmias; is a diabetes mellitus; is a alopecia
Evidence codes: IEA electronic annotation

Associated genes (1):
- Dcaf17 (DDB1 and CUL4 associated factor 17): implicated via orthology, IEA based on DCAF17 (Hsa)
